# PMC4259415-oncotarget-05-10198-s002.xlsx-Sheet1-JNK Pathway MAPK8

Organism: Homo sapiens
Source: Enrichr library Rummagene kinases
Set type: gene sets mined from supplementary tables of open-access papers
Resource: https://rummagene.com/

Genes (366):
ALK, ANGPT1, ANGPT2, ANGPT4, ANGPTL1, ANGPTL6, AREG, ARHGEF1, ATF2, AXL, BAX, BCL2, BDNF, BMP1, BMP10, BMP15, BMP2, BMP3, BMP4, BMP5, BMP6, BMP7, BMP8A, BMP8B, BTC,
BTK, BUB1B-PAK6, CCL1, CCL11, CCL13, CCL15, CCL17, CCL18, CCL19, CCL2, CCL20, CCL21, CCL22, CCL23, CCL24, CCL25, CCL26, CCL27, CCL28, CCL3, CCL3L1, CCL3L3, CCL4, CCL4L1, CCL4L2,
CCL5, CCL7, CCL8, CCN2, CD2, CD4, CD80, CDC42, CEBPB, CGB1, CGB2, CGB3, CGB5, CGB7, CGB8, CHUK, CLEC11A, CRK, CRKL, CSF1R, CSF2RB, CSH1, CSH2, CSHL1, CXCL12,
DAXX, DCX, DDR1, DDR2, DRC4, DUSP1, DUSP10, DUSP14, DUSP16, DUSP4, DUSP6, DUSP7, DUSP9, EGF, EGFR, ELK1, EPHA1, EPHA2, EPHA3, EPHA4, EPHA5, EPHA7, EPHA8, EPHB1, EPHB2,
EPHB3, EPHB4, EPHB6, EPOR, ERBB2, ERBB3, ERBB4, FGF1, FGF10, FGF11, FGF12, FGF13, FGF14, FGF16, FGF17, FGF18, FGF19, FGF2, FGF20, FGF21, FGF22, FGF23, FGF4, FGF5, FGF6,
FGF7, FGF8, FGFR1, FGFR2, FGFR3, FGFR4, FLT1, FLT3, FLT4, FYRD1, GAS1, GAS2, GAS6, GCFC2, GDF1, GDF10, GDF15, GDF2, GDF5, GDF6, GDF9, GFER, GH1, GH2, GHRH,
GMFG, GNA12, GNA13, GNB1, GNB2, GNB3, GNB4, GNB5, GNG10, GNG11, GNG12, GNG13, GNG2, GNG3, GNG4, GNG5, GNG5B, GNG7, GNG8, GNGT1, GNGT2, GNRH1, GPC6, GPR119, GRB2,
HDGF, HGF, HNF1A, HNF1B, HNF4A, HRAS, HSF1, IGF1, IGF1R, IGF2, IL10RA, IL10RB, IL17RC, IL18R1, IL1R1, IL2, IL2RA, IL2RB, IL2RG, IL3, IL3RA, IL4R, IL6, IL6R, IL7R,
IL9, IL9R, INSR, INSRR, IRS1, JUN, KDR, KIT, KITLG, KLF10, KRAS, LEFTY1, LEFTY2, LHB, LIFR, LMTK1, LMTK2, LMTK3, LTBP1, LTBP2, LTBP3, LTBP4, MAP1B, MAP2, MAP2K4,
MAP2K7, MAP3K1, MAP3K10, MAP3K11, MAP3K4, MAP3K5, MAP3K7, MAP3K9, MAP4K1, MAP4K2, MAP4K3, MAP4K4, MAP4K5, MAPK10, MAPK8, MAPK8IP1, MAPK8IP2, MAPK8IP3, MAPK9, MDK, MERTK, MET, MRAS, MST1R, MUSK,
NFATC2, NFATC3, NFE2L1, NGF, NGFR, NRAS, NRG1, NRG2, NRG3, NRG4, NTF3, NTF4, NTRK1, NTRK2, NTRK3, NUDT6, OGN, P2RY13, PAK1, PAK2, PAK3, PAK4, PAK5, PAK6, PDGFA,
PDGFB, PDGFC, PDGFD, PDGFRA, PDGFRB, PENK, PGF, PIK3R1, PIK3R2, PIK3R3, PIK3R4, PIK3R5, PLPP3, PPBP, PROK1, PSIP1, PTK7, PTN, PXN, RAC1, RAC2, RAC3, RAF1, RET, RHOA,
RIPK1, ROR1, ROR2, ROS1, RRAS, RRAS2, RYK, SEMA3A, SEMA4B, SEMA4G, SEMA5A, SH3RF1, SMAD4, SOS1, SOS2, SPIRE1, SPIRE2, SPON1, STAT4, TCF12, TCF15, TCF19, TCF21, TCF23, TCF3,
TCF4, TCF7, TCF7L1, TCF7L2, TEAD1, TEAD4, TEK, TFAM, TGFA, TGFB1, TGFB2, TGFB3, THPO, TIE1, TIMP1, TIMP2, TIMP3, TIMP4, TNFRSF10A, TNFRSF10B, TNFRSF10C, TNFRSF10D, TNFRSF13C, TNFRSF17, TNFRSF18,
TNFRSF1A, TNFRSF1B, TNFRSF25, TNFSF10, TNFSF13B, TP53, TRADD, TRAF2, TYMP, TYRO3, UTS2, VEGFB, VEGFC, VEGFD, ZEB1, ZNF354A

Study: PMC4259415
